Organism: Homo sapiens
Source: TFLink, small- and large-scale evidence (part 3 of 3)

Targets, continued:
REST, TNIP2, EFHB, MPZL1, GLOD5, AP4S1, GMPPA, FRK, ZNF250, SLC25A28, CFAP263, LPXN, RHOBTB2, PIN1, THOC3, EFCAB10, AOX1, PAFAH1B2, EXOC5, IFT38, CDK10, FZD9, VIL1, ANAPC4, ADGRE5,
UQCRHL, COX6A1, BICRAL, ASPSCR1, ZC3H6, DYNC2H1, RIBC2, POLR2H, PROSER1, MTUS1, BLVRB, FBXO42, RPL13A, SMPD3, ID1, MBNL3, ZNF480, PYGO2, CDKL3, RNPS1, CMC2, GOLGA8B, XKR9, HEYL, UGGT2,
ITSN1, SYPL1, EIF2AK2, AIG1, DAPK3, S100A2, RAB5A, EPS8, VAMP3, ALKBH8, CELF1, HCST, KLHDC7A, XIAP, HP1BP3, MICALL1, PLLP, GLI3, ARL13A, IZUMO4, CCDC88B, PRCC, HRH1, NOL9, CUL1,
NKRF, MTO1, PMF1, G6PC3, BORCS8, UTP18, TTLL13, ORMDL3, ENOX2, THBS3, RGCC, ZNF569, PACRG, LYRM1, RETREG2, PASK, CCT4, DHFR2, CMTM3, NKIRAS1, AHCTF1, LUC7L3, INTU, FOXF1, HACD1,
RPL3, COG7, DHX38, CEP112, OMA1, PPP3R1, CALM1, MIB2, RAB7A, STK35, SCARA5, PLCB4, PRKAG1, MTCH1, DOCK6, GTF2A2, ARL14EP, MYH9, DHX37, GMPPB, CBX8, CLDN16, C9orf152, RPS26, TMC1,
CFAP20, VAMP5, SNED1, SHROOM3, CFAP68, TBL1X, HSPA4, ERCC2, ERFE, RIOK1, CRTC3, CPSF1, DCTPP1, TNFAIP1, REXO2, DAXX, PHF3, RASSF8, GPAT3, CATSPERG, COMTD1, PIKFYVE, ANKRD12, SCAND1, BSDC1,
IRF2, CSNK1E, MRPL46, YBX2, SIX2, DDX51, GRINA, SUDS3, KLHL22, DCTN2, TERF2, PDXDC1, ESRP1, CEP164, SSR2, ST3GAL3, PFKM, XXYLT1, ZNF552, PPOX, AGAP3, NAIF1, RIMKLB, GGA3, VPS37D,
APEH, ANKRD39, CHD2, PHF12, NUS1, WASL, BRMS1L, LRRC56, SLC25A46, UBE2V1, RTKN, DTL, CCN5, PTPRQ, HES1, AAK1, DET1, ESCO2, KMT5C, GDE1, IRS2, PPP1R2, NPRL2, ANKRD13C-DT, RAP2B,
LHPP, ERI3, FCF1, KTN1, DDX46, ZNF706, SNX31, ZNF148, KIFAP3, PPP1R3D, ZNF414, ANKUB1, FGD5, MECP2, CERS4, MYO5B, CD55, EPHA1, NUCB2, PPM1K, P2RY13, CHODL, B9D2, TFF1, CDV3,
MYO10, TMEM39B, C9orf78, POGLUT2, C22orf23, SPINT2, UBAP2L, KRTAP3-1, ZFP36L2, UTP6, PFDN6, HSP90B1, PSMA7, EXD3, MYL12B, OSGEP, ADO, MED1, SKI, MX2, ADK, WDR75, TRAPPC2B, TRIQK, BAHCC1,
SRRM2, MYC, MON2, ERC2, BCO1, BRD10, COQ10B, ZNF367, C2orf15, NTAN1, PIP5K1A, SMIM10L2A, SUPV3L1, MTF2, ZMIZ2, ESYT2, MYEOV, CLK3, FLOT1, VPS36, ZNF780A, RAB33B, HOMEZ, IFT46, NDUFAF5,
MITF, SLC25A42, WDPCP, TOB1, NCAPD2, LARP1B, CEP89, ARL14EPL, KREMEN2, FMO5, ARL14, CNOT4, SGK1, ANKRD13B, SEMA4A, AZIN2, CHST3, ZFAND2B, SKIC8, NIPAL2, TAF10, RNF135, FICD, ATF6, FRG1,
CAPRIN2, TMEM67, PCK2, SIX4, TM4SF1, LSM14B, EIF4A1, CABIN1, HAUS6, PNPO, DNAJC11, CYBRD1, OTUB1, MAP7D1, MSX1, CCAR1, PRPF31, CIAO1, ARHGDIB, HELZ, KIAA0232, AP5Z1, TLR5, STAMBP, CACYBP,
ANGPTL4, RPUSD3, AKAP1, CHIC2, SACK1H, SFN, CIMAP3, DEAF1, TYW1, DCXR, ORC4, RSRC2, OR13C2, PRR3, ASB7, RIGI, HAP1, CCDC91, GPBP1L1, SOX13, AHCYL1, PAOX, MEF2B, SLC16A3, ZNF703,
GCLM, ARL6, GPRIN1, PFKL, TPT1, SIX5, IPO11, ZNF485, NFKBID, SH3GL1, CFAP45, CHURC1, JOSD1, PRKAR2A, RACK1, MTCP1, LHX4, C1GALT1C1, TMEM102, CFAP58, TRIM54, ABTB2, TMEM115, ZNF396, ZNF248,
RAB11FIP5, RNF40, IARS2, MYO19, CD59, CENPA, STAT2, CNOT6, ATG16L2, CNDP2, KIN, CMTM8, THAP8, SH2B1, BBIP1, DUSP3, PARK7, METAP1, PPP5D1P, DRC2, TAF13, INHA, WTIP, NDUFS3, SPATC1L,
ACADSB, THOC5, COX16, LDHA, BCLAF1, ZBTB4, RMND5B, BTBD3, NCEH1, CEP44, KRT18, NKTR, GRB2, ANKRD17, KHDC1, ZNF331, TCHHL1, KAT14, RAB32, ARL5A, ELP6, NECAB3, ARL1, STK38, ERH,
ERCC6L2, FAM43A, DPYD, ZNF280D, ZMYM6, PRTFDC1, GIPR, FPGS, SNX8, REX1BD, PPFIA3, ADISSP, IFT25, PTK7, STK32C, SRGAP3, SYT7, ZNF687, CIMIP6, FPR1, SOCS3, CNIH3, ISCA2, LAS1L, PCBP4,
BLTP2, SLC44A2, COQ9, SMG1, NANS, ATF7, NDUFS6, P4HB, FADS1, CEP152, SLC4A2, PRKCI, SAR1A, ELOC, ZNF615, GAR1, CENPN, RBM43, BMF, NET1, METTL15, ANKRD22, FBXO36, MAMSTR, C4orf36,
KHDC4, PECR, ARHGAP21, FYN, ZNF473, STX18, TINAGL1, KIF2A, MRPS16, HPF1, TSN, GATC, ZC2HC1C, ETV5, JAK1, RNFT2, MYBBP1A, C12orf57, NECTIN3, GLI1, RNF146, SEPTIN8, MTHFS, PRPF40B, LMTK1,
DCLK2, SEMA4C, NLN, KATNIP, BCAR3, CTDP1, KLHDC10, TBC1D32, DIABLO, HSPA4L, ARPC5L, RABL3, RBIS, ZDHHC24, THNSL1, TXNDC17, TRIM46, CLCN3, WDR43, SRPK2, VAPA, FCSK, CLDN3, WAPL, ZNF25,
ACADVL, FBXO34, IRF2BPL, EIF2A, FBXO45, TMEM41A, SLC29A2, TXN2, FAN1, GRK6, TEX264, NABP1, CORO1C, POC1A, ZNF594, ANKRD11, HTRA2, SIRT4, TRMT1L, DNASE2, CYTH2, ATL1, AKAP11, BRD3, ASXL2,
FAM216A, NSMCE2, EHD2, GSTP1, AKIRIN2, APIP, QSOX2, RAD21L1, RCAN1, ACY3, MYL11, ADNP2, CCDC121, LZTS2, BABAM2, HSD11B1L, WDFY1, ACD, BLTP3B, RUFY1, AXL, EPB41L2, PLEC, ST3GAL1, VOPP1,
CA8, ZNF629, COL11A1, PROSER2, RNF167, PFDN4, WFS1, CAMTA1, GOSR2, FANCI, VMA12, UBL3, CD274, TMTC4, SAPCD2, LEPROT, PGAM1, ZNF391, TRMT61B, DUSP6, ZNF133, TMEM51, NELFA, PGK1, ITGB2,
PDPR, HSPE1-MOB4, CASP7, DHRS13, FTSJ1, ZFP64, SYMPK, SFXN3, C8orf44, HMG20A, TSC2, ABLIM2, TTC39B, AP1S2, MUC12, POLE, UBQLN2, CCSER2, TBCB, OGG1, DGKD, HSP90AB1, UBXN2A, ZER1, S100A3,
KMT5B, HIPK3, TNFRSF9, CENPP, PRDX6, ALAD, IGF1R, THUMPD3, SLC39A10, SIGMAR1, BNIP2, RTN2, FAM3C, CYGB, ABLIM1, PCTP, UBB, MAT2B, APBB3, DSP, DLST, USP32, NME4, IFT43, SPATA20,
SPTLC3, CDK12, CEP95, DBF4B, MFAP5, WDR11, THADA, PHETA1, CRISP3, CRBN, ALOXE3, ECD, INSR, ZFP57, MTCL1, GID4, PRORP, ERP44, TLCD5, ENTPD5, ERF, GSTCD, VWA7, TRPM4, ZNF555,
NSUN6, BTBD10, STAT6, ERI2, SLCO2B1, SLC17A7, GPX8, DHX8, KLHDC9, MED7, FBXL2, LDB3, YWHAQ, MRPL57, ZNF180, ARHGEF10, OSGIN1, TLN1, CCDC18, TMCC3, NUP54, RNF115, ACTN4, CCDC102B, RBM26,
ASB9, C19orf33, FKSG59, RBMXL1, ADAP1, BTK, BNIP3, TEAD2, NDUFAB1, NDRG2, TARBP2, LRRC36, CDH26, TLNRD1, IDE, CLCN2, KPTN, CAPN8, C9orf72, KLF7, RPS3, MRPS18B, PIGN, CD80, VPS29,
MRPL44, SAMD11, ZBTB16, SET, TH, SUPT5H, KCNQ1, RPL10, PNKP, NR2C2, POLR1B, POLR2J3, MSMO1, UBE2Q2, PCBP2, RPLP2, DYNC2LI1, LRP1, GK, TMSB10, ZMYM5, RDH14, KAT6B, ZNF26, FSTL3,
PCSK1N, HYAL2, SRXN1, NFKB2, ZNF385A, LMTK2, PPRC1, FOXD3, WDR54, GPR3, DPH5, RABGAP1, FAM114A1, PER2, BARD1, TRIP10, RNASE4, SRSF7, UBE2L6, IMMP2L, KLHL5, ZNF440, MDM4, TIMCC, TMEM248,
KDM4A, DDX39B, SDR39U1, TRBV20OR9-2, EPB41L4B, TMEM238L, NVL, KDM3B, ATF2, HIPK2, RNF19A, ZNF283, DDIT3, MTBP, AARSD1, CEP162, LRRC8E, WNT7B, BCL6, TSPAN10, ZFYVE19, FAAP100, RAD17, GPR78, ATXN7L1,
MB, TMPRSS3, RBM39, PTPN2, LMAN2, ZSCAN9, VEPH1, TTC19, ETV4, WDR77, STAM2, TRMT112, RAB29, LAMP1, BDKRB1, COL12A1, LYRM7, MGAT1, SETD2, TSPAN3, PLEKHA7, ZNF438, SF3A3, PRMT6, IFTAP,
NR2F1, FBXO15, INTS5, EFHC1, HERC3, PIM3, SLC39A6, TBX3, NRDE2, SNRPE, ZNF251, KLF16, CCDC77, NARS1, ARHGAP24, CLCF1, RNF216, COX20, FRMD5, GNG7, MAB21L4, MAPKAPK2, PCNT, KLHL27, KCNJ4,
TXNRD1, SNN, SIRT1, PPFIA1, MGAT3, CFAP54, PRKAG2, TOP6BL, MAPK8IP1, TRIM29, KCTD2, ZBTB24, PRPF40A, SLC38A2, DTYMK, SLF1, ZEB1, KCNJ16, CLIC3, ULBP3, ZNF19, GRPEL1, TMEM91, RPL18A, NPAS2,
TULP4, RPS6KB2, TUBA1B, TINAG, ZNF232, TRIP12, ATP10D, SMYD2, ZNF576, KPNA1, PREPL, PLPP6, MIA3, LIMS2, E2F4, DNMBP, NT5C2, HSPA1A, ECT2, FRS3, ANKMY2, ZNRF3, RTN4RL2, NR2F2, POLR1G,
MAFA, GMCL1, DUSP15, MTIF3, GPCPD1, PRPF6, KIAA1671, PPP5C, TMEM116, RPS19, PLEKHG2, VASP, CNBD2, ZNF649, PNMA1, TSPAN14, POU2F3, AGTPBP1, CCNA1, AGPAT1, SACM1L, CHMP4A, BTAF1, MAP7D3, LAMA3,
SSBP3, GABARAP, PTMA, ADAM15, DPH1, GALNT12, ACTR8, H3-3A, DNAJC24, DPH7, ATN1, HOMER2, RPP40, NMRAL1, PSMD2, NFYA, PDHX, RANBP1, UQCRH, ARHGAP18, SLC25A34, FAM110A, MED12L, HM13, TDP2,
C1orf54, TMED8, SLC66A2, ELMOD3, EPHA5, NICOL1, GEMIN8, RCC1L, ZBTB42, EXOSC4, ASPHD1, WWOX, PTP4A2, ASAP1, COQ8B, STEEP1, ZNRF1, USP40, CASP2, OTX1, ZC2HC1A, DNAJB12, RBM47, GNL2, GPAM,
EXOC2, SLC25A25, ZYX, CRPPA, TADA2B, HNRNPM, NR4A1, ACOX1, TMCO1, ODR4, CBX4, STX17, PROSER3, KCTD15, UQCC6, SPIRE2, MINDY2, OCEL1, MADCAM1, TRAPPC1, RLF, SLC25A32, HEATR5A, MTHFD1L, TTC23L,
TMEM147, NDUFB10, SCAMP1, SUPT4H1, NRP2, DOK7, LIN7B, MLF1, SLC9D1, C1orf105, RP9, GRHL2, NIPA1, RNMT, TRAPPC9, ZC3H7A, ZG16B, CHID1, TUSC3, HNRNPK, UPP1, QTMAN, UCKL1, KCTD18, ESS2,
GTPBP6, TMEM63C, MASP1, NDUFC2-KCTD14, DNPH1, HECA, TM9SF2, FAM135A, MECR, BLVRA, WDR13, CYP2E1, CXADR, PLEKHJ1, TSG101, COX5A, KLK10, IRS1, ANKS3, HIVEP1, ACER1, GBE1, CDK20, CASTOR3P, TP53BP1,
FBXL12, HMBOX1, TSLIG3B, SEPHS1, UEVLD, CUL4B, ARID1A, GBA2, ANKRD26, BIN1, TNNI3K, TGFBI, PTMS, SLC39A3, ITGAV, BCL7A, CDC14A, SERGEF, GOLM2, NT5DC1, MSLN, YJU2B, FBXL19, NUP155, ZNF672,
WHRN, GSPT1, MEA1, RPL7A, ETFDH, MIX23, LMNA, DOP1B, STARD3NL, SMUG1, ZNF548, STK3, ZNF211, ATAD2, DRC3, MACF1, SHLD1, RSBN1L, RAB2A, HOXA4, SRSF4, HDHD2, RUSF1, LRP6, KLRG1,
RNF207, IGHE, SGPL1, SCAF1, KMT2D, NFKBIE, PHF23, ANAPC13, GNL3, SPHK1, HERC5, SRRM1, UNC13B, ZNF234, NOTUM, HAGHL, BICD2, MGAT2, TMEM44, PNPLA6, CDC26, IL17RE, PCNA, NCAM2, SLC22A5,
GNB4, RASSF9, APOA1, RNH1, RNF13, NCOR2, C19orf25, ELAC1, ARHGAP22, ZNF581, PPM1J, SF3B6, SRSF12, PALM3, MANEAL, GLDC, C19orf44, MRPS11, PCNX3, AADAT, AGO4, EEIG1, VIPAS39, UBR3, DDX54,
XRN1, TAF1, HOXA9, LRPPRC, C4orf33, AMD1, ADRA1B, NDUFAF1, CREB3L4, TAOK1, ACER3, PTEN, CFAP221, MARVELD2, GADD45GIP1, LRRC8A, DNMT3A, HMGCS1, PICALM, SEC14L1, GGT1, COPRS, ZNF219, TENT4A, CHERP,
SLC5A11, MICOS10-NBL1, MAFF, FASTKD4, WEE1, DGKZ, TMEM254, RHOQ, STK40, PDAP1, ACAD8, AQP7, GPR173, DPM1, CLPB, C6orf132, MED22, RAPGEF6, THAP4, PCLAF, PXYLP1, ANKAR, WFDC3, MRTFB, BBS9,
NICN1, CCDC146, CAMTA2, CCNL1, CAPZB, ASCL2, SPAST, ACTR10, TC2N, DDX27, MTR, NEURL4, TPST2, KRT5, AKR1C4, TRIR, MRNIP, FOXC1, CDK2AP2, MIF, NT5DC3, ITGB8, DYRK1B, WDR5, ZNF586,
OXTR, ZNF76, TGIF1, SNRPB2, TRIM5, OSCAR, CCDC8, NKAP, APP, MOG, COG8, DRC7, RPS15A, SMG6, IQCH, MRPL30, CAPN13, PDLIM2, BPGM, CYP51A1, MUL1, WNK1, MFAP3L, TINF2, FAM8A1,
RFWD3, SAXO6, CDK4, ERAP1, POGLUT1, ARFGEF3, PACSIN2, ZNF286B, SLC26A6, CEP41, KMT5A, MAP3K5, FBXO24, INVS, DDAH2, TYW5, CHD8, CLPP, PRELID3A, HDAC9, EEF2K, SLC35C1, ZNF460, ZBTB25, WT1,
IDH1, IFI27, RBM25, ADAM17, TEK, SETD1B, FFAR2, DTX3, MORN1, MAML1, SLC4A1AP, ARAP1, SOCS6, SNX3, TLE5, RPL37A, DNAI4, ZBTB45, TRMT44, SPIN1, PRDM7, EEIG2, HSD17B11, DSE, MYO18B,
RASSF2, ERBB2, MCUB, SLC43A1, AEN, CHTF8, MUC20, IL13RA1, PA2G4, SEC61B, UBE4A, CCNB1IP1, RANBP10, TSTD2, ZBED11, NADK, PDIA3, MORN4, HNRNPF, PSORS1C1, ARB2A, SNX27, EXOSC6, FAM171A1, ATP5MK,
ZFPL1, CEP250, HNMT, PDIA4, GID8, MAFG, SEC62, FKBP14, GVQW3, DDX55, COL5A1, FBXL5, PSMD13, FANCM, ZNF575, PANK3, HUS1, SLC25A40, MVP, CREM, HNF4G, GLB1, PLXNB1, MTRF1L, IL36RN,
PRKCD, SMIM31, SEMA6B, TOX4, CFAP418, RDH10, CALB1, L3MBTL2, ABCD1, SF3B5, DNAAF8, TMEM252, VPS37C, UQCC1, IGF2BP3, PTPRK, LDAH, CAB39L, SEPTIN6, TTYH2, HIGD2B, VPS51, ZBTB43, FAM169A, BLOC1S2,
PRMT5, CRELD2, TMEM247, FXR1, POLR2F, LGALSL, PRICKLE4, SPRING, UNK, ARHGAP26, GNG3, GUSB, LRRC74A, SYBU, ALAS1, PTPRS, CNIH2, PEMT, PGAP4, RFC2, DCAF15, SRRM3, FLCN, RPS23, TOMM5,
TPM3, NBPF11, ZNF562, TMEM109, RNF103, PRDM4, GPATCH1, ZNHIT6, OLFM1, CLDN6, ZC3H4, BBS4, CLIP1, RUNX1T1, SRFBP1, CRYBG1, EEF1A1, TUSC1, ZNF768, CSAD, LMAN2L, GMFG, MAPK8, GYS1, PIGQ,
MBD3, WNT9A, CCL2, VGLL1, RDH13, NAA35, PDCD11, LIMS1, WWP1, VKORC1L1, ZNF551, EIF3I, LYPD3, MAP2K1, AXDND1, CFAP96, ZNF571, UFSP1, ZNF718, RNF150, GOLGA3, PEX19, SNX10, DNAJC6, FIZ1,
GATAD1, CNPY4, PRSS27, RNF31, B9D1, ZBTB41, DHRS12, ATP13A3, CENPW, TMEM141, EDC3, ZNF425, NDUFS5, ABITRAM, ZFTRAF1, DRG2, C8orf34, VPS18, RAC1, KCTD20, CCDC148, MEIG1, USP11, MICU3, ADTRP,
SECISBP2, DNAH6, ECI2, TMEM125, CFAP61, SMKR1, CYP20A1, PCSK4, TACC2, ARRDC1, SMG5, FAM76B, VANGL1, RXYLT1, SLC20A2, SLC15A4, PTER, MTREX, DENND1A, PPP1R12B, LCOR, LPIN2, PSMD8, CEP131, SLC2A3,
ALG5, ZNF384, CFAP43, KCTD9, TAGLN, TRAPPC6B, PRPSAP1, ZNF3, HTATSF1, ZNF202, SPATA24, MPC2, ACSS1, MICAL3, ZNF184, CAPG, FLACC1, PLCXD1, FBXW9, PFKFB2, ELP3, SOX5, SNAPC4, POLR1A, TNNC1,
GRIPAP1, SRSF3, ZNF774, SPTLC2, FAM222A, RUNDC1, SENP6, EIF2S1, MMACHC, INAFM1, FAM47E, NXN, CPE, ANKRD10, CDYL, ZNF416, PPFIBP2, CREBL2, RNF121, DBT, PHIP, KCNAB1, IGSF11, VPS16, LRFN4,
CDC25C, PDLIM4, ZNF227, ARMH1, SLAIN2, TECR, VAC14, SKP1, SUZ12, CCDC47, RPL18, FAM185A, EIF1AX, NUP43, MKNK2, NFATC4, CDC42BPB, GAREM1, TRAF3IP3, ELAC2, KMT2B, GPD1L, ARL16, RPL39, FHIP1A,
CCDC28A-AS1, GLA, AIFM1, FHDC1, PXT1, CLIC4, ICMT, OXR1, ZNF850, THSD4, FUZ, PLEKHA8, UBE2F-SCLY, ELOB, WHR1, SCNN1G, CCDC88A, SYS1, PCM1, MEF2A, SLF2, BAD, NLK, ITSN2, ZFP1,
TMEM232, FAU, SLC39A9, BRD3OS, PLB1, MRPL58, ARMC2, MRRF, PAK1IP1, PKP2, AKT1S1, ZNF83, MPRIP, DNAJC27, MMP11, RSBN1, CSF2RB, ACAP2, TRAPPC4, C1QTNF1, THNSL2, MOCS3, CARMIL1, MACIR, PAICS,
UBE2J1, ITFG2, BRI3, SCLT1, ZNF428, ELF4, ATP2B1, SNX19, P4HA1, ATP6V0D1, TRPM7, ATP13A1, PIM1, AUP1, ACAA2, MEIS1, KNG1, PRR14L, ZNF614, RCBTB2, AP3D1, ATP6V1G2-DDX39B, TCF25, SEMA3D, JAK2,
IER2, SEMA4B, ATXN2L, GPN1, LGI4, CTDSP2, PEX5, SOCS7, MORN2, SPEN, MGLL, YIPF3, SORT1, ATPAF2, ATOSA, KLHDC3, NCAPG, USF3, CFAP53, ALCAM, GLCE, CIMAP1C, RASSF7, HNRNPLL, PGBD2,
WNK2, FSCN1, SPA17, TSPAN12, AP2M1, ELANE, AK6, UBL7, ZNF517, SRSF2, ASCC2, NDFIP1, KCNAB2, PDLIM5, PCDHGA5, FAM120C, ZNF354A, UGDH, ACO2, TMEM150A, UBE2V2, DST, GNAQ, SPATA33, CENPS,
PDE8A, SIL1, BMAL1, RASGRP2, GM2A, NTHL1, RPL10A, CAMK1D, SGTA, PGAM5, ORAI2, CACNA2D1, TRNAU1AP, ZNF292, SEC16A, TRIM45, TJP1, NFATC2, SMC1A, STX10, CELSR1, PHF21B, PDE4A, RHEB, PUM2,
ZNF175, AMOTL2, DUSP29, GRHL1, TRIOBP, MANEA, PRKRA, NDE1, RPRD1B, CSPP1, PPP2CA, FOXP4, MLEC, ZNF837, ABHD1, TAS2R14, POR, PRKCH, CBLN2, NAP1L1, ZNF474, TDG, AFG3L2, CCDC14, PLAG1,
LPIN1, P2RX1, CRY2, JAG1, CRYAB, DNAJB8, PC, ANKRD16, AP4M1, ZBTB48, FAM76A, TWF1, HSPB2, NAE1, MYEF2, SNX24, TMPPE, BAZ2B, MT2A, MRPS6, ZNF329, ANAPC5, USP22, FAM53B, KCTD1,
FNDC3B, ANP32E, IFT122, FBXW7, ZNF561, C2orf42, PHLDB2, SIGIRR, DNAJB4, TXNDC9, ENKD1, SOBP, PPP1R12C, ZNF423, HEY2, RBFOX2, ZBTB10, FAM227A, DCK, RBM14, TMEM41B, AK2, FEM1B, ADCK5, AUTS2,
RASAL1, LAD1, PXK, SEPTIN2, DLG1, SLC25A22, MFSD11, RXRB, COQ2, JADE1, ASXL1, SMC3, C2orf69, XPNPEP1, ZSCAN32, CCDC157, PRKCSH, CRKL, UBE2E1, SNX14, ZNF750, NUP205, MAPK6, ITGA3, WDR19,
LYSMD3, CDK2AP1, SAMD5, ZBTB38, USP45, ATP2C2, HADHA, SH3TC2, CLIC1, DUS2, BTG2, CCDC83, CRTAM, ANK3, ABCD3, IFT54, TOP2B, MFSD6, TMEM209, HMGN2, TTC7A, RMDN3, TUBE1, DIXDC1, TMEM26,
SSBP2, ETNK2, DIPK1C, CFAP20DC, ORAI1, LARS2, TRAPPC12, RBBP5, DNASE1, UBE2A, CASQ1, EIF4G1, QRICH1, PPIA, PSMA2, AHSA1, ANKRD6, TNFAIP3, IVNS1ABP, HIBCH, TBC1D14, NACAD, POLD1, AFF1, SIK2,
EMC4, YY1AP1, LRP2BP, RASSF3, ANKHD1, SKA2, SNX12, PTCH2, MRPL19, RILP, GPD2, TMEM69, PJA2, MAP3K21, AGFG1, FAAP24, FURIN, ABRACL, DUSP5, SYCE3, DUSP28, DNAJC18, SANBR, S100P, HOOK2,
HDLBP, MBD6, TBXAS1, ING4, CCDC28A, ING3, UBE2D3, RAB3D, AGO3, MRPS34, PKIA, ZNF321P, FAM86B2, CPSF4, ORAI3, TFF3, NSRP1, RP2, CHI3L1, AGO2, ATP6V1E2, PHF19, ZNF816, CTCF, LPCAT4,
PEX13, GLIPR1L1, GTF2H4, MRTFA, EHD4, ZNF518A, RSRP1, ZNF655, IPO8, POLR1E, EPG5, NRSN2, MDFIC, ZNF511, RABEP1, B4GALT1, KIAA0753, ABR, TMED7, CNTRL, TBL3, KIAA0319L, ANKRD36, CNOT11, ERVW-1,
MARCHF5, DGAT2, USP14, HSPA9, SELENOF, PRDM11, TTC4, HBEGF, SLC25A29, FBXO2, ANKFY1, NAA80, RAET1G, LMNTD1, PLD6, TSFM, STOML2, FXYD3, ZNF326, NFE2L3, HIC1, CEP55, THTPA, EEF2KMT, MRPL13,
ANKRD1, VPS28, SOS2, QTRT2, RPL32, DNAJC1, DSTYK, MLF2, MAPK10, UTP15, INAVA, ATP5MF-PTCD1, KLHL25, AAAS, SLC41A2, ZFAND3, CCDC138, SCAPER, ZW10, CSTF3, SSR1, TAF4B, LMOD1, ZNF317, TAS1R1,
CARS2, MEF2C, ALG13, NHS, STAP2, CPSF3, LAMC3, NOXA1, TDRKH, ABHD16A, BSCL2, AGPAT2, VIM, MAK16, HDAC7, PTGES2, MEX3D, FRMD1, NLRP2, TMEM253, ADAP2, SERF2, EPHB4, MARK4, CDC73,
ZNF408, NIPSNAP3A, TMED3, APBB2, IL23A, NDUFA7, LRRC74B, FUBP1, MEX3A, SMARCC1, SLC9B1, CLCNKB, USP48, RHBDD3, PIK3C2G, SCN8A, KLHL21, MLLT10, REPIN1, SORD, GFUS, NEK10, HOPX, POLR2I, LMNB2,
RALGPS1, TMX2, ARHGAP12, CCDC191, UBE2D2, DDHD2, TBC1D19, TRA2A, SETD9, IGKV6D-41, SHQ1, DUSP1, ZSCAN22, KLF6, GGACT, IP6K1, ZNF284, CREB3, SSTR5, CDC50A, ATP8B3, ANXA9, VPS52, CFAP36, ESR1,
PEX11A, GPANK1, RBM7, COMMD1, TNS3, TRAPPC10, MRPS27, DUSP2, GPR162, ZMAT1, PAPLN, APEX1, CNN1, LMO7, ATP5F1D, NHLRC3, DLG4, STYX, C1orf116, UBE3A, RBBP6, CDC42SE1, DDX18, GIN1, KIAA0513,
NDUFA13, RAI14, BIRC6, MNX1, NUMBL, RPS7, RHOBTB3, DAP, ZMYND8, SLC38A1, HMGA2, PPP1R9B, CCNC, CRNKL1, SLC25A19, PPP2R3A, RIDA, EFCAB12, SEPTIN11, PIWIL2, GABARAPL1, CENPE, MIR1915HG, CARS1, PIK3C2B,
CBLB, PHLDA1, SACK1F, MCM7, KRT17, FUT8, CNIH1, MCRIP1, CDK11B, STRN4, NPHP4, G3BP1, CCN2, VGLL4, DTHD1, FOXO3, ZFP37, AZI2, FANCD2OS, LAX1, NELFE, INO80B-WBP1, SREK1, FOXN3, TGDS,
EIF3M, BTG3, STIM1, USP53, MASTL, TEC, ZNF646, EIF1B, MTOR, MAP2K3, SPAG4, ZNF639, HMGN1, BCL2L1, C6orf118, POLR3D, ROCK2, ESRRA, RABL2A, CAPZA1, ZNF726, PPP1CA, TMED5, CANX, MYORG,
METTL2A, RNF166, SMIM19, IDH3G, RAPGEF3, TMED2, DYNC2I2, SLC35A4, RNF34, EIF2B1, MRPL33, CASP8, HYDIN, RAB11A, HEATR4, KIAA2012, SPATA7, JPT2, DAND5, FCHO2, NELFB, FRMD6, RANBP2, ZNF254, AP1B1,
NUP160, TAPBP, LARP1, ST7L, GGT7, AFG2A, ALG12, SPACA6, NSA2, TIMM21, PKD1L2, KLF2, EIF2S2, TMX3, SOWAHC, BBOX1, HEBP1, STK11IP, DIAPH1, ZNF530, MAP9, PDK3, GOLGB1, CREB5, EWSR1,
NCAPD3, PRKDC, SEC13, PPP1R11, RAB40B, ATR, TMEM179, GTF3C1, SPDL1, TOR3A, DOHH, CABCOCO1, ELMO2, APTX, PACRGL, CDON, NGRN, ZNF112, CKAP5, STK4, TAMM41, MBD2, BBS1, CHRNB1, CHSY1,
FAR1, C1orf74, ISY1, THAP7, CLRN3, SEC61A1, PPP2R2D, AGPAT4, SDC3, TYSND1, EPB41L4A, ZSWIM6, FZR1, IFRD2, NEO1, CTNNAL1, NFAT5, CFAP410, NBN, UCHL3, KBTBD7, CREBRF, SLC22A7, LYPD1, ERBB4,
ATP5MF, ATAD2B, KDM5C, EFNB3, CREBBP, RAB17, MAP4K4, MUCL1, SNAPC2, GPC1, FLII, CCDC106, ACOT8, STK25, TTLL1, PFN2, AAMDC, UPF3A, ACOT7, CDK19, PRDM15, ATXN3, DNAJC16, BDP1, TXN,
CDC14B, YPEL3, SCAMP5, ZNF791, CPEB3, SLC25A3, ALG10, EOLA1, CYBC1, MED13L, WDCP, H2AZ1, CTBP1, ZNF256, HEG1, GBP5, SHLD2, MORN5, PIGC, SARDH, LRRC41, PKN2, BBS12, HAPLN1, HAUS8,
PARP1, SLC49A4, ATG12, AP2B1, DRC8, TGFBRAP1, ULBP1, CFL1, CNOT10, KPNB1, EP400P1, HYKK, RPS28, SUCO, CDK5, ZNF608, IGHV1-24, LIN28B, NDUFB1, MIDEAS, PMP22, MAGED2, PMS1, SMNDC1, SHISA5,
ZNF407, LAMTOR3, DDX19B, UNC45A, IGF2BP1, B4GALT4, AGPAT5, RASAL2, CBY1, GAPVD1, FAM9A, GORASP2, PRKAB1, FZD5, TMEM135, BAZ1A, NMNAT1, MYADM, PLXNA3, DNAAF3, TCEA2, TNFRSF19, NUCB1, DUSP22, PTGR3,
DSTN, ZNF570, XPR1, SERTAD4, NUDT5, SELENOW, VPS45, ZNF846, IGF2R, TPRG1L, RRP12, AQR, FBN3, CDKN2AIP, ANXA11, RAB3GAP1, PEX11G, DUSP4, SART3, CDCA7, CIZ1, CENPH, LIPT1, CYB5R4, PSMB6,
PPP1R14B, ETFBKMT, ASDURF, SSR3, ENDOV, PIGG, OXCT1, ZNF155, AOPEP, CHMP6, HGSNAT, PTGFRN, RAB31, PPIP5K2, NDUFB6, NUAK2, DARS1, BCL2L12, ZSCAN20, ARMC3, SPTBN4, ZCCHC2, TCN2, ADPGK, AMACR,
C21orf91, CCN1, SLC35A5, TMF1, SETD3, SRP72, PPARD, CENPL, HAGH, FAM149B1, ZNF343, LBH, RAD23A, CPSF2, SLC37A3, RNF25, PIP4P1, TSPYL1, ARMC9, UTS2B, RFTN1, S100A10, INTS8, CBLL1, SYNPO2L,
SYT17, SEH1L, SDAD1, ARL4A, LIMA1, ITFG1, EMP1, RAD21, NDRG1, CEP128, MRM1, ERO1B, C1orf53, TSSC4, NFYC, CLDN1, LUC7L, FANCC, ENSA, ZSCAN30, MICB, TRIB1, GADD45B, BATF, ROMO1,
ADAT1, EML6, THAP3, PCID2, MTRES1, PTK6, COX17, NAALADL2, KIF20A, URB2, METTL25, IGF2BP2, RHOG, POLR3B, DNAJB11, ZBTB14, CNP, PPIB, PRICKLE3, PPP2R5B, SCYL3, ZBTB20, RPL17-C18orf32, PARP11, ADGRL1,
EMC8, AKAP9, ELF5, NEBL, MAPK15, ARSD, RIPOR1, CCDC159, RFX2, NPAS1, KDM6A, KDM6B, RPS8, ALDH1A2, COPS2, CEP43, SLFN12, REEP1, NCOA6, WDR70, SMG9, RAPGEF5, UPK2, PIGP, HSPA5,
SEC23A, C6orf89, FKBP1A, CTNND1, TOR1B, MEAK7, ZFP90, SLC4A7, ZNF324B, RPL35A, NOSTRIN, LRRC31, ZDHHC1, ATG14, GALNTL6, WDR17, CABLES1, GLRX2, NLRX1, VPS13B, EEF1AKMT2, CLASP2, RAMAC, SETDB1, ADGRG1,
HPN, EZH1, MYO3B, ACTR3, ANKRD13A, CLTC, CST5, GLIPR2, COLEC11, RFLNA, DOT1L, HDAC5, PCGF1, CLPTM1L, SPTB, ASH2L, ADAMTSL5, MEPCE, NFKBIB, WBP1L, DPH6, UQCRC2, PHRF1, GNPTG, AXIN2,
CHUK, ZNG1A, RPL5, ABCA7, APPL2, WDR83, BUD13, LOC441493, ZBED8L, PRRT1, MAN2C1, NFKBIA, CDK6, TOE1, DTNA, TBC1D23, SASS6, SNX33, NUDT16, SMPD1, VWA3B, FASTKD5, HBP1, AKT2, SPG7,
WARS2, ASAH1, RBMS1, PDP1, GLCCI1, COL4A2, ARPC4-TTLL3, SNTA1, SCOC, CFAP298, WIPI1, LIN9, PDPK1, DONSON, KSR2, NFIA, ADAMTSL3, CPSF7, ARPC2, BRIX1, QSOX1, DPYSL2, SGMS1, CCM2, RBM17,
MRPS12, AQP1, SPEF1, TTF1, HSD17B12, LDLR, ETV3, SPMAP2L, VPS25, CCPG1, PTPN11, DDB2, FNTA, STK38L, FAM53C, MTERF1, TATDN3, SLC25A27, UAP1, UBALD1, SINHCAF, CNEP1R1, TSGA10, PLSCR1, SLC5A3,
FMNL2, ZNF605, DENND2B

Transcription factor: KMT2C (lysine methyltransferase 2C)
